Organism: Mus musculus
Source: UniBind robust binding sites (part 3 of 3)
Method: ChIP-seq peaks with a well-placed motif match, within 1000 bases of a transcription start site; from most of the collection's experiments

Genes with a site, most supported first, continued:
Cdk5rap3, D030028A08Rik, Kpnb1, Mrpl45, Pip4k2b, Mir8102, Cacnb1, Gm11629, Msl1, Gm12359, Casc3, Gjd3, Smarce1, Krt10, Gm11940, Krtap1-5, Gm14190, Gm14188, Krtap4-23, Krtap4-21, Krtap4-27, Krtap31-1, Krtap31-3, Gm11561, Gm11553,
Gm44544, Kat2a, Nbr1, ENSMUSG00000065820, Slc25a39, Grn, Hexim1, Fmnl1, Nsf, Kansl1, Marchf10, Polg2, Cep95, Ddx5, Gm11706, 1810010H24Rik, Bptf, Gm11719, Cacng4, ENSMUSG00000087184, ENSMUSG00000084978, ENSMUSG00000064691, Fam20a, Sox9, Cdc42ep4,
Fdxr, Hid1, Kctd2, Atp5pd, Sumo2, Smim5, Itgb4, Galk1, Trim47, Fbf1, Foxj1, Rpl36-ps1, Ube2o, Prcd, Septin9, Gm11733, 6030468B19Rik, Ccdc40, Tbc1d16, Cep131, Mrpl12, Slc25a10, Pycr1, Fasn, Ccdc57,
Csnk1d, Sectm1b, Dtnbos, Adcy3, Ubxn2a, ENSMUSG00000112404, Rhob, Laptm4a, Platr19, Gm35725, Trib2, ENSMUSG00000097580, Gm48140, Gm36495, Slc66a3, Hpcal1, ENSMUSG00000118655, Klf11, Rsad2, Colec11, Ccdc71l, Sypl1, Cdhr3, Atxn7l1, ENSMUSG00000105488,
Ahr, Gm48236, Lsmem1, Gm17056, Dock4, Zfp277, Stxbp6, Gm36971, 1810007C17Rik, Gm40418, Scfd1, Heatr5a, Mettl28, Srp54a, Pnn, Gm47490, ENSMUSG00000099250, ENSMUSG00000105145, ENSMUSG00000105398, Vcpkmt, Frmd6, ENSMUSG00000113900, Arid4a, 3110056K07Rik, Dact1,
Gpr135, Gm48653, Dbpht2, Rhoj, Mthfd1, Gm47525, Zbtb1, Zbtb25, Galnt16, ENSMUSG00000097801, Gm26796, Slc8a3, Psen1, Acot2, Ttll5, Erg28, Gm805, Gpatch2l, Ngb, Tshr, Galc, Gm47439, Eml5, Foxn3, ENSMUSG00000088789,
Mir3069, Gm16087, Gm2800, ENSMUSG00000113415, Gm15208, Eml1, Slc25a47, ENSMUSG00000113478, ENSMUSG00000098990, B830012L14Rik, ENSMUSG00000113361, Ankrd9, Klc1, Atp5mj, Kif26a, B020018J22Rik, Mir6940, ENSMUSG00000097476, Brf1, 9230104M06Rik, Klf6, Chrm3, AW209491, H3c10, H4c11,
Abt1, Gm22013, ENSMUSG00000085603, ENSMUSG00000113216, Dusp22, Serpinb9, Serpinb1b, Tubb2a, ENSMUSG00000113883, Cdyl, Eef1e1, Gm9979, Nedd9, Sirt5, Rnf182, Gm5083, A330076C08Rik, Gm27007, Atxn1, Gm34991, Cap2, ENSMUSG00000114752, Rnf144b, Spin1, Nxnl2,
ENSMUSG00000091383, ENSMUSG00000106200, Shc3, Gm48336, Sfxn1, Simc1, 4833439L19Rik, Rnf44, Lman2, B230219D22Rik, Cxcl14, Ntrk2, ENSMUSG00000114208, Gm34354, Gm48488, ENSMUSG00000114452, ENSMUSG00000096212, ENSMUSG00000113626, Zfp808, Gm49359, Zfp934, Gm48812, Ptch1, Ercc6l2, Zfp367,
Gm47513, Habp4, ENSMUSG00000110393, Tent4a, ENSMUSG00000113299, Tppp, Fam81b, Gm55122, ENSMUSG00000102969, Tmem161b, A230107N01Rik, Vcan, Rasgrf2, Fam151b, Wdr41, ENSMUSG00000114425, Gm5086, Arhgef28, Serf1, ENSMUSG00000097022, ENSMUSG00000114846, Mast4, Nln, Sgtb, Ppwd1,
Cenpk, Zswim6, Rab3c, ENSMUSG00000086092, Il6st, Mir449c, Ndufs4, Gm2897, Pxk, Fam107a, ENSMUSG00000114532, Gm31517, ENSMUSG00000114252, Vdac2, Kcnma1, Gm17105, Dlg5, Rps24, Zcchc24, Gm47570, Prkcd, Mustn1, Nt5dc2, Capn7, Ogdhl,
ENSMUSG00000115523, Wapl, ENSMUSG00000115007, Ccser2, Dydc1, Gm17153, Txndc16, Gpr137c, ENSMUSG00000088769, Gm49123, Ddhd1, Mir5131, Dlgap5, ENSMUSG00000114985, Mettl3, ENSMUSG00000104658, Oxa1l, Mmp14, ENSMUSG00000096030, Rem2, Ngdn, Pck2, ENSMUSG00000115778, Rabggta, ENSMUSG00000114908,
Fgf9, Mtmr6, ENSMUSG00000101797, ENSMUSG00000115627, Sacs, 1700109G14Rik, Kpna3, ENSMUSG00000102151, Gm5802, ENSMUSG00000114571, Rp1l1, Hmbox1, Ints9, Extl3, Fbxo16, Ptk2b, Gm47212, Sorbs3, Lpar6, Sucla2, Gm49170, Gm49200, Tsc22d1, Gm19098, ENSMUSG00000115637,
Kbtbd7, Sugt1, Tcstv-ps6, Klhl1, ENSMUSG00000115821, Spry2, Gm49033, Dzip1, Dnajc3, Hs6st3, ENSMUSG00000115146, Farp1, Dock9, ENSMUSG00000095311, Lifr, Gm29742, Zfp622, Gm6330, ENSMUSG00000087836, Gm49300, ENSMUSG00000115140, Gm49263, Gm34529, Gm15941, Ncald,
2310043O21Rik, Gm49097, Cthrc1, Lrp12, Gm16294, Gm24751, Gm49439, Tmem74, ENSMUSG00000115563, Dscc1, Gm16006, Gm22299, Fbxo32, Gm15943, Klhl38, Tmem65, Cyrib, Kcnq3, Gm27242, Ccn4, St3gal1, Gm10362, Gm19811, Ptp4a3, Top1mt,
Pycr3, Plec, Fbxl6, Slc52a2, Rpl8, Gm35933, Mb, Txn2, Gm36738, ENSMUSG00000097085, Lgals1, Micall1, Josd1, Gtpbp1, Sgsm3, Gm49476, Tnfrsf13c, Smdt1, Tcf20, Gm29019, Serhl, Poldip3, Rnu12, Scube1, ENSMUSG00000081925,
ENSMUSG00000116409, Gm49523, Atxn10, ENSMUSG00000093261, Tafa5, Zbed4, Mapk11, Dennd6b, Sbf1, Ncaph2, Lmf2, Chkb, ENSMUSG00000079242, Gm44502, Alg10, Mir7648, Muc19, Cntn1, Ano6, Slc38a4, Pfkm, Senp1, ENSMUSG00000097150, Nckap5l, Faim2,
Tamalin, A330009N23Rik, Eif4b, Aaas, Gm36246, Pcbp2, Tarbp2, Rogdi, Gm24579, Abat, Rmi2, ENSMUSG00000088543, ENSMUSG00000085732, Abcc1, Snai2, Dnm1l, Tmem191, Lztr1, AA914427, Dgcr6, Cdc45, Ufd1, Hira, Mrpl40, B3gnt5,
Klhl24, Map6d1, ENSMUSG00000116913, Dvl3, Alg3, Eef1akmt4, Eef1ece2, Fam131a, Map3k13, 1300002E11Rik, Gm49607, Senp2, Igf2bp2, Mir6362, Dnajb11, Tbccd1, ENSMUSG00000084439, Trp63, AU015336, Il1rap, Lsg1, Pigx, Cep19, Tnk2os, Rubcn,
Fyttd1, Ccdc14, E130310I04Rik, Pdia5, Slc49a4, Hspbap1, Iqcb1, Eaf2, Igsf11, Gm36939, ENSMUSG00000099168, 4932412D23Rik, Gm15640, ENSMUSG00000088083, Gm49771, Morc1, Bbx, Senp7, Tfg, Cmss1, Crybg3, Arl6, 4930547E14Rik, Arl13b, Robo1,
Hspa13, ENSMUSG00000084671, ENSMUSG00000116888, Cct8, B130034C11Rik, Krtap13-24, ENSMUSG00000046119, Synj1, Mrps6, Slc5a3, Gm49711, Hmgn1, Gm49221, Gm41517, Arid1b, Tmem242, Gm49717, Prr18, Gm24794, Wtap, Afdn, Dact2, Gm34510, Wdr27, 1600012H06Rik,
Lnpep, Has1, Ppp2r1a, Gm49761, Zfp54, Zfp948, Zfp13, ENSMUSG00000085185, Ntn3, Tedc2, Mapk8ip3, Clcn7, Ube2i, Wfikkn1, Nhlrc4, Capn15, 1700022N22Rik, Arhgdig, Itpr3os, Gm50316, Grm4, Gm49802, Def6, Rpl10a, Gm49889,
Srpk1, Gm49864, Pxt1, Rnf8, ENSMUSG00000098374, ENSMUSG00000117376, Wdr4, Gm50103, Pdxk-ps, Gm26549, Wiz, ENSMUSG00000084600, Zfp563, Adamts10, Kank3, Ppt2, Gm20460, Lsm2, ENSMUSG00000073415, Msh5, ENSMUSG00000087443, Atat1, ENSMUSG00000092368, Trim39, Trim26,
Tnfrsf21, ENSMUSG00000117011, Cdc5l, B230354K17Rik, Slc35b2, Gm17080, Rsph9, Gtpbp2, Srf, Ppp2r5d, 1700122O11Rik, Treml2, Ckb-ps1, 1700025K24Rik, Zfp959, Gm49879, Uhrf1, Ranbp3, Alkbh7, Man2a1, Gm4701, Txndc2, 1700016K05Rik, Gm20703, Spdya,
ENSMUSG00000090168, Memo1, Slc30a6, Yipf4, Sos1, Map4k3, ENSMUSG00000054957, Gm30117, Atp6v1e2, Rhoq, Nrxn1, ENSMUSG00000073367, ENSMUSG00000084719, Gm18763, Rmc1, Ttc39c, Gm50063, Osbpl1a, Gm49970, Gm10036, ENSMUSG00000114088, Elp2, ENSMUSG00000114306, Sft2d3, Stard4,
Pkd2l2, Fam13b, Nme5, Prob1, Dnajc18, Gm41693, Ankhd1, Rell2, Mir6981, ENSMUSG00000118056, Nr3c1, Trim36, ENSMUSG00000103616, Sncaip, Gm50457, 9330117O12Rik, AC163347.1, ENSMUSG00000104521, Gm23555, ENSMUSG00000092866, Megf10, Isoc1, Tcof1, Csf1r, Csnk1a1,
ENSMUSG00000097324, Il17b, Fbxo38, Spink10, Napg, Txnl1, Wdr7, Gm19076, Atp8b1, Malt1, Gm50246, Sec11c, Lman1, Gm50143, Cidea, B430212C06Rik, Psmg2, Cep76, Ldlrad4, Mex3c, Me2, Lipg, Ctif, Hdhd2, Setbp1,
Hsbp1l1, Sall3, Gm50290, Zfp516, 4930592I03Rik, Gm50413, Dipk1c, ENSMUSG00000089760, Mrpl21, Ighmbp2, Ndufs8, Gstp1, Pold4, Kdm2a, Dpp3, Cd248, Klc2, ENSMUSG00000117710, Ccdc85b, Cfl1, Ehbp1l1, Malat1, ENSMUSG00000043488, Dpf2, Gm42067,
Gm28374, Cdca5, Zfpl1, Snx15, Pygm, Nrxn2, Kcnk4, Rcor2, Mir6991, Uqcc3, B3gat3, Fth1, Sdhaf2, Cpsf7, Pepf, Or10q3, Dtx4, Tle4, Cep78, C130060C02Rik, Gm17068, Rfk, Gm50377, Glis3, Cdc37l1,
Ric1, A930007I19Rik, Sgms1, Minpp1, Gm54639, Lipa, Exoc6, Pdlim1, Sorbs1, Aldh18a1, Gm27042, Ccnj, Frat2, Gm25216, Got1, Entpd7, Dnmbp, Cpn1, Chuk, Mir5114, Mir6405, Fbxw4, Wbp1l, Taf5, Gsto2,
Cfap58, ENSMUSG00000089004, Gm50436, Smndc1, ENSMUSG00000117768, Gm50191, Tectb, Gm31912, Dclre1a, Nhlrc2, Adrb1, Mir3086, Prdx3, Nmt2, Meig1, Prpf18, Optn, Ccdc3, Dhtkd1, ENSMUSG00000087485, Usp6nl, ENSMUSG00000118578, Gm37340, Gm28641, Atp5f1c,
Kin, Itih5, ENSMUSG00000075525, Ptf1a, Ptf1aos, Otud1, Gm13377, Pdss1, ENSMUSG00000069136, Dph7, ENSMUSG00000065798, Cimip2a, Tprn, Npdc1, Ubac1, Qsox2, Gpsm1, Snapc4, Gm13563, Surf2, Surf1, Rexo4, Dbh, F730016J06Rik, Ralgds,
Mir3088, Rapgef1, Prrt1b, Slc27a4, Nup188, Dolk, Cstad, ENSMUSG00000075416, ENSMUSG00000084143, Fubp3, Slc25a25, Naif1, 6330409D20Rik, Stxbp1, ENSMUSG00000085397, Gm23546, Ralgps1, Pbx3, Rabgap1, Zbtb26, Zbtb6, Gpr21, Gm13589, Nek6, Mir5129,
Mmadhc, Gm13483, Rnd3, Gm23505, Rif1, Cacnb4, Prpf40a, Galnt13, Ccdc148, Wdsub1, Marchf7, ENSMUSG00000087518, Fign, ENSMUSG00000087043, Gm26743, Erich2, Erich2os, Dcaf17, Mettl8, Gm13703, Gpr155, ENSMUSG00000087176, Gm13708, ENSMUSG00000052371, Hnrnpa3,
Gm24574, ENSMUSG00000086813, Ift70b, Ccdc141, Sestd1, Zfp385b, Zc3h15, Gm13684, Fam171b, Selenoh, Zdhhc5, Clp1, Slc43a1, Mtch2, Slc39a13, Arhgap1, Mdk, Large2, ENSMUSG00000086980, Tspan18, ENSMUSG00000085110, Fjx1, Apip, Pdhx, Gm24644,
ENSMUSG00000074981, Kcna4, Gm20638, Katnbl1, ENSMUSG00000105420, Fmn1, Actc1, Pak6, Oip5os1, Tyro3, Gm22953, Avp, Ddrgk1, Dnaaf9, Cenpb, Spef1, Cdc25b, Pank2, Gm14282, Gm14281, Crls1, Gm14104, Fermt1, Mir3090, Gm14210,
Gm36967, Flrt3, ENSMUSG00000086450, Kif16b, Dstn, Zfp133-ps, Gm11763, A930019D19Rik, Entpd6, Gins1, Trib3, Sox12, 1700030C14Rik, H13, Hck, Pofut1, Plagl2, Asxl1, 2500004C02Rik, ENSMUSG00000079001, Bpifa3, Itch, Ergic3, 6430550D23Rik, Dlgap4,
4930405A21Rik, Myl9, 5430405H02Rik, Rbl1, Gm23463, Mir7685, Ralgapb, ENSMUSG00000104628, Mybl2, Serinc3, 0610039K10Rik, Kcnk15, Tomm34, Sys1, Gm14302, Gm20458, Dbndd2, Tnnc2, Pcif1, Cd40, Elmo2, Ddx27, ENSMUSG00000083661, Ripor3, Gm14236,
Gm52960, Gm14237, Zbp1, Gnasas1, ENSMUSG00000098342, ENSMUSG00000098535, Gm14314, Gm17180, Hrh3, Rps21, Mir3091, Cables2, Ntsr1, Ppdpf, Gmeb2, Zbtb46, Dnajc5, ENSMUSG00000088229, Zfp704, Pag1, Snx16, Gm30341, Gm38324, Fndc3b, Slc7a14,
Pex5l, Atp11b, Afg2a, Nudt6, 4930594O21Rik, Gm29741, Gm37854, Elf2, Setd7, ENSMUSG00000104339, Gm2447, Trpc4, Exosc8, Alg5, Sertm1, Spart, Gm42607, Wwtr1, Gm26671, Erich6, Slc33a1, Gm26850, Ssr3, ENSMUSG00000048916, Tiparp,
4931440P22Rik, Mir8120, ENSMUSG00000103620, Gm26442, Ptx3, Rarres1, B3galnt1, Slitrk3, Bche, Gm37685, Rapgef2, Etfdh, 4930579G24Rik, Pdgfc, Asic5, Dchs2, Mnd1, ENSMUSG00000074513, Sh3d19, Rps3a1, Gm37933, Lrba, Prcc, 1700113A16Rik, ENSMUSG00000097280,
ENSMUSG00000078691, Slc25a44, Mex3a, Arhgef2, Efna3, Efna4, ENSMUSG00000097004, Cks1b, Shc1, Atp8b2, Hax1, Gm19710, Tpm3, Slc27a3, Riiad1, Rfx5, Psmd4, Cdc42se1, Mllt11, Arnt, Mcl1, Rprd2, Ankrd34a, ENSMUSG00000085244, Gm42869,
ENSMUSG00000087759, Ptgfrn, Gm43243, Csde1, Phtf1, Phtf1os, Dram2, Cept1, Lrif1, Kcna2, A630076J17Rik, Rbm15, Slc6a17, Ubl4b, Ampd2, Psrc1, Gm12522, Celsr2, Cfap276, Elapor1, Taf13, Rtca, Dbt, Mir137, ENSMUSG00000093000,
ENSMUSG00000104178, Tlcd4, A530020G20Rik, ENSMUSG00000057359, ENSMUSG00000105057, 4930447N08Rik, Mettl14, Prss12, ENSMUSG00000105784, Ndst3, Gm43010, Gm42973, Gm42970, Pla2g12a, Gm42663, Gm42872, Gm42876, ENSMUSG00000106130, Cisd2, 4933401H06Rik, Ppp3ca, ENSMUSG00000080330, Gm16559, Eif4e, Mir1956,
Gm43723, Unc5c, ENSMUSG00000089737, Gtf2b, ENSMUSG00000106416, Ddah1, Ssx2ip, ENSMUSG00000048652, 4930555A03Rik, Ifi44l, Fubp1, Dnajb4, Nexn, Miga1, Gm43527, Srsf11, Tmem68, Tgs1, Bpnt2, Gdf6, Cfap418, Gm11844, Gm11873, Gm11871, ENSMUSG00000046219,
Gm11906, Casp8ap2, Ankrd6, Pnrc1, Zfp292, Dcaf12, Gm12405, Dnajb5, Vcp, Tpm2, Reck, Gne, Melk, Exosc3, ENSMUSG00000088892, Tdrd7, Gm568, Tmeff1, Zfp189, Mrpl50, Tmem38b, ENSMUSG00000087077, Pakap, Txn1, Zkscan16,
Slc31a1, Pole3, 4933430I17Rik, Megf9, Dmac1, B230208B08Rik, Gm11260, Lurap1l, Slc24a2, Gm12600, Hacd4, Cdkn2a, Gm12608, ENSMUSG00000098669, Gm12655, Gm12682, Ube2uos, Gm44037, Oma1, Yipf1, Dmrtb1, Lrp8os2, Czib, Scp2, Cc2d1b,
Gm12743, Ttc39a, Rnf11, Cdkn2c, Bend5, ENSMUSG00000028700, ENSMUSG00000028698, Mast2, Zswim5, Ptch2, Slc6a9, Or10ak8, Lao1, Ybx1, Gm37817, Ccdc30, Foxo6, Nfyc, Exo5, ENSMUSG00000086087, Pou3f1, ENSMUSG00000098760, Eva1b, Adprs, Clspn,
A3galt2, ENSMUSG00000084011, Rnf19b, 1700086P04Rik, ENSMUSG00000087575, Sync, LOC108168713, Ptpru, Epb41, Eya3, Fgr, Wdtc1, Lin28a, Gm13061, Srrm1, Gm15979, Stpg1, Nipal3, Grhl3, Myom3, Gm13000, Gale, E2f2, Hspg2, Eif4g3,
Mul1, Igsf21, Padi6, ENSMUSG00000103366, Zbtb17, Fblim1, Plekhm2, Fhad1, Pdpn, Lrrc38, 2510039O18Rik, Nppa, Mthfr, Fbxo44, Fbxo2, Ubiad1, Srm, Gm15969, Cenps, Ctnnbip1, Gm13090, Gm37141, Plekhg5, Kcnab2, Ajap1,
Lrrc47, Tprg1l, Mmel1, Hes5, Gm20421, Mrpl20, Ccnl2, Dvl1, AW011738, Pex1, Rbm48, 4930519H02Rik, Gm43032, Magi2, 4921504A21Rik, Rsbn1l, A630072M18Rik, Lrrc17, Orc5, 6030443J06Rik, ENSMUSG00000096832, ENSMUSG00000105987, Pus7, Nup42, Agap3,
Chpf2, Kmt2c, Gm43141, Paxip1, Rnf32, Garem2, 3110082J24Rik, Otof, Cimip2c, Kcnk3, Agbl5, Slc5a6, Atraid, Uvssa, Fgfr3, ENSMUSG00000106896, Gm42851, Lrpap1, Grpel1, 2210406O10Rik, Stk32b, Zbtb49, Lyar, Gm42555, Fam184b,
9630001P10Rik, Lcorl, ENSMUSG00000105459, Gm43427, Gm43426, Dhx15, 9230114K14Rik, Gm43394, Klf3, ENSMUSG00000097640, ENSMUSG00000106205, Klhl5, Gm43790, Apbb2, Uchl1, Uchl1os, Limch1, Gabra2, ENSMUSG00000106735, Lnx1, Chic2, Gm43102, ENSMUSG00000107061, Exoc1l, Polr2b,
Noa1, ENSMUSG00000044058, Cenpc1, Adamts3, Rchy1, Thap6, G3bp2, Ppef2, Scarb2, Shroom3, Antxr2, Gm42759, Fgf5, Bmp3, Gm35394, ENSMUSG00000089809, Vamp9, Sec31a, Arhgap24, 1700016H13Rik, Aff1, ENSMUSG00000095133, Lrrc8c, Lrrc8d, Gm32921,
Cdc7, Cplx1, Crlf2, Gm15446, Gm35315, Plcxd1, Gm42778, Gm42780, Gm42488, Gm27004, Sart3, Iscu, Gm43335, Ung, Mlec, ENSMUSG00000041512, Gm9754, Naa25, Sh2b3, ENSMUSG00000104872, Atp2a2, Denr, ENSMUSG00000087784, Kmt5a, Gm42838,
Ncor2, Bri3bp, Galnt17, Gm42989, ENSMUSG00000084729, Gm43481, Wbscr25, Stx1a, Mlxipl, Hip1, Ssc4d, Gpc2, Stag3, Gm43720, Mir339, Gm42423, Gm43037, Fbxl18, Ints15, Gm42501, ENSMUSG00000091351, Gm15708, Nptx2, Rasl11a, Slc7a1,
Rfc3, Bet1, Smim30, Capza2, St7, Gm42852, Kcnd2, Tspan12, Gm30270, ENSMUSG00000106871, Fam3c, ENSMUSG00000043340, Gm42547, Snd1, LOC118567373, Impdh1, Calu, ENSMUSG00000086542, Lncpint, Mkln1, Mkln1os, Chchd3, ENSMUSG00000060411, Agbl3, Wdr91,
ENSMUSG00000029837, Ift56, Ubn2, Gm26833, Wee2, Ephb6, Zfp398, Zfp282, Zfp777, ENSMUSG00000092928, Zfp467, Zfp862-ps, Aoc1, ENSMUSG00000108145, Hibadh, Gm24355, Chn2, Znrf2, Mindy4, Fam13a, Atoh1, Mad2l1, Thnsl2, Lrrtm1, Gm44435,
Gm44235, Lrrtm4, Gm32223, Tex261, Spr, Alms1, Add2, A430078I02Rik, Mxd1, ENSMUSG00000108227, Gm44001, Abtb1, Txnrd3, Gm44123, Iqsec1, Hdac11, ENSMUSG00000108574, Tmf1, Frmd4b, Mitf, Foxp1, ENSMUSG00000088699, Gm6681, Shq1, Lrrn1,
Brpf1, Atg7, Syn2, ENSMUSG00000097486, ENSMUSG00000108204, Tmcc1, Gm43929, ENSMUSG00000108038, Hnrnpf, Gm43863, Rasgef1a, Zfp9, Ankrd26, Cacna2d4, Wnt5b, Wnk1, Gm44148, Slc6a13, Slc6a12, Phc1, Gdf3, Necap1, Clstn3, C1rl, Lpcat3,
Gnb3, Gpr162, ENSMUSG00000055818, Ptms, Iffo1, Tspan11, 2310001H17Rik, Gm47861, Gm44120, Styk1, Smim10l1, Mansc1, Gm36582, Emp1, Eif4a3l1, Rerg, Lmo3, ENSMUSG00000089558, Gm7457, Gm31108, Gm43909, Bhlhe41, Sspn, Klhl42, Ipo8,
2610017A05Rik, Gm20553, Myadm, Tsen34, Mboat7, 9430041J12Rik, Leng9, Il11, Zfp628, Zfp787, Gm45841, Gm36371, Zfp444, Zfp28, Gm16306, Smim17, Zscan18, ENSMUSG00000109594, Napa, Slc1a5, Psg16, Six5, Polr1g, Trappc6a, Bloc1s3,
Clasrp, Gm45114, Zfp108, Cadm4, Atp1a3, Tmem145, Lipe, 4732471J01Rik, Egln2, Ltbp4, Eid2, Selenov, Supt5, Lrfn1, Hnrnpl, Gm44702, Actn4, Dpf1, Zfp30, Zfp74, 1700020L13Rik, Wdr62, Hspb6, Mir9769, Etv2,
Tmem147, Tmem147os, Dmkn, Usf2, ENSMUSG00000097750, Gm10640, Pdcd2l, Gpi1, Garre1, Kctd15, Gm12781, Gm12756, Cebpa, Gm45091, Rhpn2, Gm38285, Gm44806, Ccne1, AI987944, Gm17102, AW146154, Gm20449, Zfp715, Zfp175, Klk11,
Nr1h2, Gm18256, Myh14, Scaf1, Rcn3, Gm45669, Gys1, Ruvbl2, Bax, Bcat2, Fut1, ENSMUSG00000110357, Dbp, Kcnc1, Gm5331, ENSMUSG00000109637, Misfadt, Misfa, Spty2d1, Gm32031, Ptpn5, Prmt3, Herc2, Gm34121, Mkrn3,
Gm32061, Gm44741, Klf13, Mir211, Nsmce3, Adamts17, Lysmd4, 1700112J16Rik, ENSMUSG00000097981, ENSMUSG00000108485, Fam174b, ENSMUSG00000091890, Gm45139, Mrps11, Mrpl46, Isg20, ENSMUSG00000108387, ENSMUSG00000103663, Mesp2, Idh2, Cib1, Gdpgp1, Ttll13, Unc45a, Fes,
Zfp592, Gm44967, Whamm, Gm10610, Tlnrd1, Zfand6, 2610206C17Rik, Me3, ENSMUSG00000092071, Fam181b, ENSMUSG00000054061, ENSMUSG00000108532, Gab2, Thrsp, Myo7a, Gm44934, Xrra1, Spcs2, Pold3, Ucp2, Fchsd2, Atg16l2, Anapc15, Art1, Or52a24,
Dnhd1, Or5p55, Gm5053, Tub, Lmo1, Stk33, Tmem9b, 4930431P19Rik, ENSMUSG00000099803, Galnt18, Far1, Syt17, Knop1, Iqck, Ldaf1, ENSMUSG00000109445, Vwa3a, Gm44661, Otoa, Cog7, Gm44987, Gm45847, Gm45846, Zkscan2, ENSMUSG00000045928,
Nsmce1, Taok2, Gm39090, Orai3, Zfp668, Bckdk, ENSMUSG00000108531, Rusf1, ENSMUSG00000108608, Tial1, Gm32816, Htra1, Adam12, ENSMUSG00000109598, Glrx3, Dpysl4, Mir6401, Or6ae1, Or13a19, Zfp941, Ifitm1, Rassf7, Cend1, Pnpla2, Cracr2b,
Mob2, Gm4553, Krtap5-24, Prr33, Tspan32os, Fadd, Fgf15, Zfp358, Xab2, Pet100, 4933430N04Rik, Gm44784, 9530052E02Rik, Gm44714, Col4a1, Col4a2, Naxd, ENSMUSG00000109623, ENSMUSG00000092656, Mcf2l, Coprs, Csmd1, Gm10060, 2610005L07Rik, ENSMUSG00000110574,
Atp7b, Alg11, Smim19, Slc20a2, Ap3m2, ENSMUSG00000054822, Gm45343, Thap1, Gm45267, Rab11fip1, Mak16, ENSMUSG00000088162, Nrg1, Gm45349, Gm16793, 5430403N17Rik, Sgcz, ENSMUSG00000110236, Fgf20, Micu3, Mir7666, Fam149a, Snx25, Gm15634, Cenpu,
Wwc2, Aga, ENSMUSG00000109930, Cbr4, Cpe, Klhl2, Gm45242, Ints10, Zfp963, Ndufa13, Yjefn3, Gatad2a, Hapln4, Ncan, Rab3a, Mrpl34, Pgls, Colgalt1, Unc13a, Hmgn2-ps, Tmem184c, Lsm6, Zfp827, Otud4, Tbc1d9,
ENSMUSG00000074228, Elmod2, Pkn1, Gm45778, Mri1, Ier2, Nfix, ENSMUSG00000118643, Hook2, Or7c19, Gpt2, Itfg1, Phkb, ENSMUSG00000106513, Siah1a, ENSMUSG00000074178, Cbln1, Gm2694, Tent4b, Adcy7, ENSMUSG00000099664, Gm36670, Gm28516, Crnde, Ndrg4,
Cmtm4, B3gnt9, Matcap1, ENSMUSG00000110611, Ripor1, Tsnaxip1, Ranbp10, Cenpt, Nqo1, Gm20686, D030068K23Rik, Zfp612, Hydin, ENSMUSG00000097409, Gabarapl2, Mon1b, Atmin, Gcsh, Gan, Hsd17b2, Meak7, Gm15684, Cibar2, Mir7687, Cox4i1,
Emc8, Gm27021, Slc7a5, ENSMUSG00000074052, Mvd, Rnf166, Ctu2, Gm45893, Ankrd11, 2810013P06Rik, Vps9d1, Zfp276, Afg3l1, Rhou, Capn9, Map10, Pcnx2, A730098A19Rik, Irf2bp2, Gm31718, Zfp1006, Gpr83, 4930540M03Rik, Gm53025, Pigyl,
E130101E03Rik, Gm48801, Gm47536, Arhgap32, Rpusd4, Sir2l1, Ddx25, Stt3a, Gm26787, Pknox2, Or8c17, Or10d3, AW551984, Gm36799, Gm28215, Gm47345, Gm10686, Bcl9l, Gm47205, Gm48314, Kmt2a, ENSMUSG00000110773, ENSMUSG00000074373, ENSMUSG00000110864, ENSMUSG00000111117,
Gm40518, ENSMUSG00000111570, Zw10, ENSMUSG00000105991, Dixdc1, Fdxacb1, Cfap68, Hoatz, 4930550C14Rik, Npat, Atm, Acat1, Rab39a, Sln, Elmod1, Chrnb4, Lingo1, Snx33, Sema7a, Nptn, Bbs4, Pkm, ENSMUSG00000111147, Tle3, ENSMUSG00000074256,
Gm34424, ENSMUSG00000111193, Coro2b, Gm6257, Parp16, ENSMUSG00000095738, Zfp609, Snx22, Mir190a, Myo1e, ENSMUSG00000104432, ENSMUSG00000095555, Prtg, Rab27a, Unc13c, Myo5a, Ooep, Cdc50a, 4930429F24Rik, ENSMUSG00000111820, Tbx18, Gm16262, ENSMUSG00000065346, Gk5, Zbtb38,
Pxylp1, Slc25a36, Clstn2, Cep70, Gm38327, Dbr1, Ppp2r3a, ENSMUSG00000101001, Mir7243, Ky, ENSMUSG00000088324, Gm29600, Bfsp2, ENSMUSG00000089497, Rpl29, Abhd14b, Abhd14a, Hemk1, Hyal2, Gm9917, Ifrd2, Gm16343, Gm38150, Slc38a3, Sema3f,
Rbm6, Bsn, Gm37247, ENSMUSG00000092915, Dalrd3, ENSMUSG00000025646, Cdc25a, Mlh1, Epm2aip1, 4930545L08Rik, Arpp21, ENSMUSG00000111235, Gm36367, Crtap, Cnot10, Cmtm6, Gm20397, Rbms3, Gm17396, Cmc1, Gm17399, Ctdspl, Gm2415, Plcd1, Acaa1a,
Csrnp1, ENSMUSG00000111720, Gm39460, Higd1a, ENSMUSG00000111079, Gm47115, Gm26797, Gm35549, Lars2, Limd1, Ppp2r3d, Otud5, Wdr13, Rbm3, Rbm3os, Ebp, Dynlt3, Tspan7, Mid1ip1, Kdm6a, Slc9a7, Rp2, Ndufb11, Rbm10, Rpl39,
Xpnpep2, Zdhhc9, Rab33a, Slc9a6, Fgf13, Ldoc1, Mtm1, Hmgb3, Haus7, Pnck, Idh3g, Ssr4, L1cam, Arhgap4, Atp6ap1, Arx, Gm14826, Gspt2, Pja1, Nalf2, Snx12, Rtl5, ENSMUSG00000099126, Zdhhc15, Atp7a,
Hmgn5, Gm15154, Mir7093, Zmat1, Tceal6, Bhlhb9, Bex1, Tmsb15b2, Zcchc18, Kcne5, Vcf2, Mbtps2, Klhl34, Pdha1, Cdkl5, Rai2, Gm15202, ENSMUSG00000088709, Zrsr2, Vegfd, Gemin8, ENSMUSG00000087677, Prps2, ENSMUSG00000086695

Transcription factor: Neurod2 (neurogenic differentiation 2)
